manganese ion homeostasis
Canis lupus familiaris, Gene Ontology annotations

Any process involved in the maintenance of an internal steady state of manganese ions within an organism or cell.

Identifier: GO:0055071
Parent terms: is a monoatomic cation homeostasis; is a inorganic ion homeostasis
Child terms with annotated genes: intracellular manganese ion homeostasis (4)
Aspect: biological process
Evidence codes: IEA electronic annotation

Genes annotated directly (1):
- SLC30A10 (solute carrier family 30 member 10): involved in, IEA

Further genes annotated to more specific terms (3):
SLC39A8, SLC11A2, SLC11A1
